Organism: Homo sapiens
Source: Enrichr
Each entry lists genes associated with a disease.

## Complete Atrioventricular Canal Defect
Genes: NSDHL, GJA1, GDF1, SIX3, STRA6

## Carcinoma, Somatic
Genes: RASA1, SMO, PTCH2, CCNH, PTCH1

## Haddad Syndrome
Genes: RET, EDN3, GDNF, PHOX2B, ASCL1

## Carditis
Genes: SLC22A5, CRP, SLC22A4, IL6, SLC22A3, TNF

## Enterocolitis
Genes: RET, IL10, STAT1, IL10RB, IL10RA, NLRC4, OPLAH

## Shift-Work Sleep Disorder
Genes: AANAT, BHLHE40, CRY1, RORC, NFIL3

## Partial Chromosome Y Deletion
Genes: RBMY1A1, DDX3Y, USP9Y, DAZ4, DAZ3, DAZ2, DAZ1, TSPY1

## Graft-Vs-Host Disease
Genes: IL17A, IL10, UGT2B17, IFNG, MTHFR, CTLA4

## Cataract-microcornea Syndrome
Genes: CRYGD, MAF, CRYGC, CRYBB2, CRYBB1, GJA8, CRYBA4, CRYAA

## Congenital Aneurysm Of Ascending Aorta
Genes: SMAD3, NOTCH1, COL3A1, FOXE3, LOX, SRFBP1, FBN1, MYLK

## Keratoconjunctivitis
Genes: BTD, HLCS, UROS, PLG, GATA1

## Trichothiodystrophy
Genes: ERCC2, ERCC3, MPLKIP, TARS1, GTF2E2, GTF2H5, RNF113A

## Cerebellar Diseases
Genes: AHI1, ZEB2, TINF2, NOS1, RPGRIP1L, CASK, PTF1A

## Cerebral Arteriovenous Malformation
Genes: ACVRL1, PDCD10, IL6, BRAF, KRAS, ENG

## Anoxic-Ischemic Encephalopathy
Genes: IRAK1, IRAK4, NOS2, HIF1A, VEGFA

## Cerebral Hypoxia-Ischemia
Genes: IRAK1, IRAK4, NOS2, HIF1A, VEGFA

## Mucolipidosis
Genes: GNPTAB, GNPTG, NEU1, CYP21A2, MCOLN1

## Cerebral Primitive Neuroectodermal Tumor
Genes: NOTCH2, PON1, SMO, HEY1, PTCH1, EWSR1, HES1, PMS2

## Jarcho-Levin Syndrome
Genes: RIPPLY2, LFNG, MESP2, HES7, TBX6, DLL3

## Cryptophthalmos
Genes: GRIP1, FRAS1, TWIST2, FREM1, FREM2

## Female Infertility
Genes: TUBB8, WEE2, ZP2, ZP1, ZP3, PATL2

## Cervical Intraepithelial Neoplasia
Genes: MTHFR, HRAS, KRAS, POU4F1, FGFR3, TP53

## Cervical Myelopathy
Genes: EXT2, COL2A1, GALNS, ARSB, GLB1, EXT1

## Cervical Spina Bifida Aperta
Genes: VANGL2, VANGL1, MTHFD1, MTHFR, FUZ, TBXT

## Cervical Spina Bifida Cystica
Genes: VANGL2, VANGL1, MTHFD1, MTHFR, FUZ, TBXT

## Cervicothoracic Spina Bifida
Genes: VANGL2, VANGL1, MTHFD1, MTHFR, FUZ, TBXT

## Chondromalacia
Genes: NPPC, COL2A1, EDN1, COL11A2, FGF14, GATA2

## Nephropathy With Pretibial Epidermolysis Bullosa And Deafness
Genes: CD151, PANK2, PLA2G6, CRAT, REPS1, WDR45

## Chorea
Genes: XK, CACNA2D2, ADCY5, NKX2-1, VPS13A

## Hematological Disease
Genes: XK, ALAD, FAS, KLF1, MTHFR, GAR1, SLC4A1, MTR

## Jaw Abnormalities
Genes: TWSG1, SMO, POLD1, OTX2, PCSK5

## Classical-Like Ehlers-Danlos Syndrome
Genes: COL1A2, COL1A1, COL5A2, TNXB, COL5A1, AEBP1, TGFBR1

## Clastothrix
Genes: SKIC3, SPINK5, ERCC2, HEPHL1, KRT25, MPLKIP, ASL, SKIC2

## Cleft Lip With Or Without Cleft Palate
Genes: BMP4, SUMO1, NECTIN1, IRF6, ARHGAP29

## Cleft Soft Palate
Genes: SLC25A19, DDX59, UBB, TCOF1, PLOD2, GRHL3, SNRPB

## Gingival Recession
Genes: VAC14, DSP, C1R, CTSC, FIG4

## Cockayne Syndrome
Genes: ERCC1, ERCC4, ERCC8, LMNB1, PLP1, SPRTN, ERCC6, ERCC8-AS1

## Cold Autoinflammatory Syndrome
Genes: NLRP12, MME, NLRP3, NLRC4, PLCG2

## Coloboma Of Eye
Genes: SALL2, FZD5, ABCB6, ACTG1, PAX6

## Coloboma Of Macula
Genes: SALL2, FZD5, NMNAT1, PRPS1, ABCB6, CLDN19, PAX6


Collection: GeDiPNet 2023
